Organism: Drosophila melanogaster
Source: Alliance of Genome Resources curated wild-type expression

Genes expressed here (10):
- ATP7 (ATP7): (adult stage, in situ reporter) PMID:18321764
- Eaat2 (Excitatory amino acid transporter 2): (adult stage, in situ reporter) PMID:21484805
- E(spl)m8-HLH (Enhancer of split m8, helix-loop-helix): (third instar larval stage, in situ reporter) PMID:10357942
- nan (nanchung): (adult stage, in situ reporter) PMID:19874792
- Oct-TyrR (Octopamine-Tyramine receptor): (adult stage, in situ reporter) PMID:25743690
- sv (shaven): (pupal stage P6, immunohistochemistry) PMID:22921201
- nompC (no mechanoreceptor potential C): (pharate adult stage, RNA in situ) PMID:10744543
- rho (rhomboid): (pupal stage P6, in situ reporter) PMID:22921201
- Lkr (Leucokinin receptor): (adult stage, in situ reporter) PMID:30457986
- ChAT (Choline acetyltransferase): (adult stage, in situ reporter) PMID:8586966

Further genes annotated to more specific terms (37):
Calx, CheB38c, CheB42a, CheB93a, Desi, dpr1, dsx, Galphas, Gr43a, Gr5a, Gr64e, Gr64f, Gr68a, Ir52a, Ir52c, Ir52d, Ir56d, Ir76b, js, lncRNA:sphinx, NaCP60E, nompA, Obp19b, Obp19d, Obp56d,
Obp57b, Obp57d, Obp57e, Poxn, ppk11, ppk13, ppk19, pyx, shg, smid, stan, Trpgamma

Structure: leg sensillum
Any sensillum (FBbt:00007152) that is part of some leg (FBbt:00004640).
Identifier: FBbt:00004246
Parent terms: is a adult thoracic sensillum; part of leg
Child terms with annotated genes: prothoracic leg sensillum (22); mesothoracic leg sensillum (7); metathoracic leg sensillum (6); leg taste bristle (25); campaniform sensillum of leg (2); leg mechanosensory bristle (8); femoral chordotonal organ scolopidium (4)
